Organism: Homo sapiens
Source: Harmonizome dataset GO Biological Process Annotations 2023
Set type: biological process
Association: gene-biological process associations from curated gene annotations
Measurement: association by literature curation

Genes (8):
HSD17B10, RPUSD4, TRMT61B, TRIT1, PUS1, TRMT10C, TRMT5, METTL8

Gene set: mitochondrial tRNA modification
The covalent alteration of one or more nucleotides within a mitochondrial tRNA molecule to produce a mitochondrial tRNA molecule with a sequence that differs from that coded genetically. (Gene Ontology, GO_0070900)
Link: http://amigo.geneontology.org/amigo/term/GO_0070900
